Gene list: COLO 792
Species: Homo sapiens
Database: Enrichr library DepMap CRISPR GeneDependency CellLines 2023
Set type: genes whose CRISPR knockout reduces the fitness of a cancer cell line
Resource: https://depmap.org/

Genes (532):
BAP1, METTL17, KLHL11, ITGB5, NFE2L1, VPS4B, FASTKD5, SAFB, XRCC2, RIC8A, CAPRIN1, MRPS26, SCO2, MRPL1, TWNK, LIAS, COQ7, NGLY1, BRCA2, UBA6, IRS2, CYB5B, KATNB1, ITGAV, MRPL18,
MRPL24, ATRX, GTSE1, CARS2, MRPS15, DERL2, SEC31A, VPS35L, NDUFA2, NDUFB6, NUTM2A, SPNS1, NXT1, MRPS25, TAPT1, SCG5, MRPL28, MRPS31, COG7, OR4D2, NDUFAF4, AMBRA1, IER3IP1, SP3, AARS2,
CNEP1R1, TMEM41B, MRPS28, ZMPSTE24, CRK, NEK1, MITF, SUCO, ZFR, PGM3, MTERF3, MYO9B, PTP4A1, ATP23, ZC3H10, HOXC4, NDUFB8, PIAS1, MRPL58, RAF1, WDR26, OR4N2, PET117, ANXA8L1, PRDM10,
SLC31A1, KMT5B, SINHCAF, REV3L, SCAF1, VDAC2, CEP43, MRPL17, TFB1M, FCHO2, DEFB129, DPH1, RGP1, NDUFS2, NDUFAF7, COA7, ILRUN, MZT2A, NDUFA1, PSMF1, TPRKB, COIL, PSPC1, NUP188, GATB,
COX4I1, FIS1, MDM2, DICER1, MAPK1, WARS2, COA3, FAF2, ARHGEF5, SMARCA4, LSM14A, MED24, UBE2H, SCO1, SLX9, MICOS10, GATAD2A, MRPL16, PPP1R1A, MAFF, BHLHE41, COX5B, RBIS, COXFA4, PMVK,
EIF3L, COX10, PXN, ATP5PO, EARS2, ACTR5, NGRN, SHOC2, MMGT1, OR4K1, COX11, POLG, POM121, RHOA, EXOC8, HNRNPR, SPMAP1, METTL1, GPX8, NAA35, COG4, DHRS4, RMND1, PPM1G, ZNF143,
TAF6L, PNISR, MECR, HSD17B12, RCC1L, OTUD5, MRPS9, RARS2, AIFM1, TSPYL5, MRPL22, SLC30A9, MARCHF5, SOX10, COASY, NASP, AGAP9, IMMT, KIFBP, IST1, SCGB1D1, NDUFA6, MRPL13, KAT2A, UQCRB,
COA6, NISCH, TRIT1, TAF5L, HJV, MRPL46, AHCYL1, TMEM70, EHMT2, LST1, EMC4, SDHA, TGFBR1, IDH3A, KEAP1, NAF1, NDUFS7, PDSS2, RPUSD3, NUBPL, HSD17B10, SSBP1, SLC25A51, MPV17L2, H3-3B,
LLPH, MAEA, ZNF593, RANBP3, GTF3C6, MRPS6, NCOA4, PYURF, GZMH, TFPT, MCMBP, RTRAF, TRAPPC2L, SETDB1, MRPL2, CITED4, CHKA, KRAS, SCNM1, FIG4, IRF4, KRTAP4-3, UFL1, MRPL20, C16orf86,
DLG5, SDHB, TIMM8A, FLOT1, DARS2, EMC8, HOXC10, DDI2, CHTF8, EMC1, PAXIP1, TRMT10C, USP17L10, C17orf58, NDUFS1, EPG5, UCHL5, E2F3, PRKCE, SCYL1, MRPL12, KIF14, KCNJ14, NDUFA9, CASC3,
COX18, SLC25A26, THAP12, CDCA3, TEDC2, MRPL47, TERF2IP, MTRF1L, FOXRED1, PDCD6IP, RAB21, CIT, MTMR9, RBM23, COX15, MBNL1, MANF, PTK2, ZNF277, GPATCH1, PPA2, PDCL, ACD, CKS2, KNTC1,
EMC2, ATP5ME, RPUSD4, LYSMD1, LENG8, KAT7, SMPD4, PPM1D, GLRX3, UBE4B, MED19, UBE2O, MRPL9, FANCM, ATP6V0E1, MTIF2, CSH2, PSMG1, BRCA1, PDE12, UBE2Z, PRPF39, RB1CC1, HNRNPF, SPTSSA,
SAP130, KMT2B, TUBE1, HSF1, MRM3, MRPL51, TUBG2, DMAC1, SVBP, PSTK, NDUFA10, CFAP410, CDK6, NDUFAF3, MRPS35, BECN1, H3C4, KLF16, GATC, FOSL1, DLD, PALB2, SEPHS1, CRTC3, CARM1,
ZFP69, NDUFB4, NACC2, SP2, CNOT2, FARS2, RTN4IP1, INTS10, NUP42, ENSA, ACAD9, MRM2, BCL2L2, MLX, CD276, HLA-A, POC1A, POLG2, TAF13, HAPSTR1, WSB2, UBE2G2, CDC42SE1, CYC1, TMEM201,
FAAP20, TYRO3, DPY30, VPS53, GNAI2, H2AC8, NIPBL, MEMO1, TRIM61, PRORP, CAMLG, HCCS, TBL1XR1, MRPL50, NDUFAF5, COQ5, MRPS7, VCPIP1, CLCC1, SRSF9, NDUFC1, MRPL54, PSENEN, SP1, TXNRD1,
ATG12, IPO5, NDUFA5, BTAF1, SOS1, PBX2, MRPL23, LSM12, ANKLE1, NUP35, ILK, MYB, MRPL14, VCL, PCM1, IPPK, VPS26A, MRPL3, MICOS13, CEP131, NFU1, HIGD2A, ZFP36L2, RICTOR, SLC39A10,
CCP110, TBC1D28, ERAL1, CLCN7, TRIO, CDS2, TIMMDC1, H1-2, GADD45GIP1, PDSS1, DDA1, CCDC22, DSCC1, FERMT2, VPS52, QRSL1, KPNA2, DDX28, LIPT1, RIT1, HEATR3, MIPEP, COA5, DLST, EMC6,
POGZ, CFDP1, NDUFV2, MRPL40, PAGR1, MEAF6, UQCRQ, STAG2, VPS54, RNF25, AMY2A, NDUFA8, ZMYND8, LARS2, SLC71A2, HAP1, RFK, GCSH, DCAKD, BLTP3A, ERCC4, COG6, PPP2R2A, KMT2D, RANBP1,
TFAP2A, WIZ, CTDNEP1, PRDX2, UBR5, MRPL19, MTMR6, COQ3, GOLGA6B, TMEM242, COMMD3, MRPL15, GLRX5, ZNF367, RNF168, MED23, REXO2, TIMM17A, TRMT6, SLC7A5, BCS1L, CPD, OXSM, SMG8, NDUFAF6,
DNAJC13, GMNN, RMI2, TADA2A, KRT33A, WDR48, NDUFV1, CAND1, MRPL44, KXD1, NR2C2AP, ATXN7L3, PDCD2L, PPIH, ELOA, ZEB2, IBA57, UQCR10, COX6C, MPHOSPH6, ISCA1, MTRFR, HARS2, PARS2, UBAP2L,
CEP55, H1-1, CHCHD3, PIK3R4, NF2, NDUFA13, MRPL48, NDUFB11, C1QBP, TBX2, NSUN4, COX6B1, NDUFB5, ARHGAP11A, MKRN1, GOLGA8M, SOX9, TBC1D20, NAA30, ASF1B, GFM1, PSME3, NEDD9, H3C1, EP300,
UQCR11, ELOF1, GCN1, MRPS18B, STAMBP, COQ2, MYH6
